# cataract 19 multiple types

Organism: Homo sapiens
Source: Alliance of Genome Resources disease annotations
Evidence codes: IAGP association of genotype and phenotype; IEA electronic annotation

A cataract that has material basis in homozygous mutation in the LIM2 gene on chromosome 19q13.

Associated genes (1):
- LIM2 (lens intrinsic membrane protein 2): implicated, IAGP | implicated via orthology, IEA based on Lim2 (Mmu)

Identifier: DOID:0110263
Synonyms: CATARACT 19; CTRCT19; LIM2-RELATED CONDITION
Parent terms: is a autosomal recessive disease; is a cataract
